# ZSCAN30 (zinc finger and SCAN domain containing 30)

Organism: Homo sapiens
Source: ChEA3 tissue library, circulatory
Content: genes co-expressed with the factor in samples of this tissue

Co-expressed genes (300):
CCDC122, CFAP69, INTU, TMEM45A, NEDD4, FRK, CLN5, NOPCHAP1, KIAA1328, RPAP2, MIPOL1, KPNA5, EFHC1, ATP9B, RP11-749H20.3, BLOC1S6, CYP46A1, ATP10B, FAM228B, POTEC, ZNF280D, ZNF480, ZNF471, ORC4, WDPCP,
FSIP2, TBC1D8B, HTN1, FCRL5, AP002962.1, ABO, TMEM212, ASTN2, TRAPPC3L, NXNL2, SPTLC3, TPH2, CYSLTR1, CCDC169, TAC4, ZNF37A, FBXO15, MORC4, SHISA9, PRDM5, FAM241A, NUDT16L2P, TMEM182, FGF13, POU5F2,
ZDHHC15, LECT2, TEX35, RP11-536C10.3, ASB4, ADAMTSL3, EPPIN, MTRFR, CCDC144A, DDHD1, STK3, ZC3H11D, FTO, PGBD2, CCDC171, RP11-47I22.4, SZT2, TMC2, PURA, DIP2C-AS1, KCNV1, EFCAB6, ABCC9, CCDC144BP, OPHN1,
POLR1HASP, PCDHA4, PARP15, GUCY1A2, BMS1P1, CYP4F11, ZNF233, SPATA6L, STK33, PUS7L, SCART1, UBN2, ZNF670-ZNF695, RP11-526A4.1, ODF2L, UTS2B, SYCP1, MBD5, SPATA6, ADAM32, TEX9, SRD5A1, LINC02898, ANKLE1, GRIA1,
TPRXL, SOX5, RCOR3, MAGI2, KANSL1L, EYS, SFT2D2, IQCF3, DPY19L2P2, SHPRH, KLF8, ANKRD36BP2, GALR1, CAPS2, B3GAT1, CCDC125, CDKL5, XRCC2, PPM1A, ZNF44, CCDC148, RP5-1021I20.4, CARINH, RP11-504P24.3, AP3B2,
DELEC1, LASP1NB, GLIPR1L2, ACSM2A, PGM5P2, VNN3P, UNC80, IGFL4, LCLAT1, ZNF441, SHC4, DYNAP, MGAT4C, ZNF154, RP11-1023L17.1, AC024560.3, HTN3, TIGD1, EFCAB13, LHFPL5, FAM47E, SPEF2, AKR1B15, ZNF37BP, RP11-153M7.3,
ZBTB37, RP11-33B1.1, SPP2, RDH16, AL023806.1, ARID1B, ZNF529, EFCAB3, ERVW-1, RP11-124L9.2, ADH4, LNPEP, KIAA2012, RP11-646I6.3, SERPINA10, NFX1, BAZ2B, SSBP2, PHC3, ZNF264, EBF1, UGT1A7, LRRTM2, SYN3, RP11-455G16.1,
FBXO25, CYB5R4, ZNF680, N4BP2L2, MKLN1, TTC34, GPR155, ZBTB44, JAM2, HECTD2, CCDC30, RP11-358D17.1, GOLGA8N, FAR2P2, PLEKHA5, RP11-453N18.1, NPAP1, CTD-2554C21.2, ZEB2, HELB, HEYL, CD180, ZDHHC17, L2HGDH, NHLRC2,
TBC1D32, BCLAF3, CC2D2B, MUC20, ARHGAP15, PPIP5K2, OLA1P3, RASEF, ZNF91, MTND4P32, NRXN1, AC073333.1, PPP2R2B, ZNF445, GAB1, CHP2, MLYCD, GOLGA2P5, RNPC3, USF3, ARHGEF9, SYNPO2, C4BPB, MTCYBP32, RP11-308D16.2,
SCN7A, OR11A1, ZNF736, HLA-L, PIAS1, MTND5P26, ANKRD10, PTAR1, INO80D, ZMYM6, PTGR2, APOL4, POU2F1, CCDC90B, KLRD1, GADL1, RABGAP1L, ESR1, A2M, NFIA, ZBTB20, TET1, GAS7, SLC25A36, ZNF347,
ZNF546, SMAD2, SYT15, GNAL, MYOM3, ZNF506, ZNF519, KYNU, ASB3, ANKRD20A19P, CYB5R5, RGMA, RP11-9J18.1, RPS4XP5, ARHGEF6, SMIM8, KIAA0825, MAB21L3, RP11-124L9.1, RP11-231N9.1, FER, COL28A1, ZNF439, PCCA, CFLAR,
GATAD1, SLMAP, KMT2C, TMEM229B, TMOD2, RLIMP1, RGSL1, C4orf36, ATP5F1AP10, CHD9, KCNT2, PFN1P2, ATAD2B, USP33, SOX6, LPP, MYSM1, B4GALNT2, CCDC83, AC008072.1, CLEC4E, CFL1P1, PEAK1, GOLGA2P11, RBMS3
